# hsa-miR-4307

Organism: Homo sapiens
Source: Harmonizome dataset TargetScan Predicted Nonconserved microRNA Targets
Set type: microRNA
Association: target gene-microRNA associations predicted using nonconserved miRNA seed sequences
Measurement: association by computational motif search

Genes (870):
U2AF1 BPHL GJB2 VPS29 GPR18 CLXN TMEM161B RGL1 SLC25A32 RGPD1 KLHL15 TSPAN15 SPPL2A KLLN PYROXD1 STYX C2orf78 GUCY1A1 AMTN GUCA1C IL15RA PTPRJ CFAP44 MCM10 SLFN13
SLC6A19 ABCC9 SORCS1 TP63 FUCA2 MAB21L2 DDIT4L ENOPH1 TLR3 GPR158 EFS GAD2 FAM76A LPCAT1 PRDX3 CSAD SLITRK3 CEP162 F2R WDR27 POLI SEPTIN10 DNAJB6 M6PR SLC17A2
TEX55 CNST CFAP300 MAST4 PLEKHH2 LHX1 CD83 GCM1 EMC4 SSH1 LRRC31 TRIM14 CKAP2 THAP6 DNMT3A RPP30 CREBL2 AGBL3 SLC7A13 P2RY8 CCNH CYB5R4 ALB MAGEA9B ZNF69
PARN DDHD2 MAGEA9 EEA1 TEX47 SPP1 ZNF471 MTHFS IHO1 EFR3A LONRF3 TSHR COQ2 TAS2R13 SNX16 SLC25A21 BTNL9 ATE1 ASPM SGIP1 NAP1L2 MARCHF6 DAPP1 KCNJ8 NOX3
BRK1 OLIG1 MLF1 ST20-MTHFS RPAIN CNOT7 NKIRAS1 LACTB2 AGAP6 CDC37L1 HOXA4 AK5 OR7D2 SYNGAP1 GATAD1 MYH15 FLVCR2 ELOVL5 TERB2 RBBP9 RNF170 PPP1R21 PHF20L1 MPLKIP LEF1
CYP20A1 CCND1 ALAS1 CNIH4 TYW3 DNAJC18 CCDC121 PLET1 TAF2 APOBEC4 C1QTNF3 ZMYM3 FKTN PGA4 KLHL13 PGA5 ADGRL2 PTN RFTN2 ACAP2 RMI1 ZNF182 DRC8 PGA3 CENPE
COL8A1 C3orf52 EFNA1 MYB GABRA4 UNC80 PPM1E RPGR GBP5 ZNF92 VBP1 GEM FBXL6 VPS37A SLC17A6 SMIM19 PET117 HINT1 LIN7C RBM12B ENPP1 KIF26B PCDHB10 PDSS2 SLC7A14
SCAND3 IL2 E2F5 DNASE2B VPS36 NRCAM USO1 CTU2 SCYL3 ABCD3 LEMD3 CFAP97D1 COL5A2 SLC44A5 TCF3 BMP8A TSPAN19 FBXO34 LMBRD1 SDK1 CD2AP CTNND2 IFT57 KMO ANKRD7
CCP110 KCTD9 RHOH PELI1 HIKESHI CASK ARL14EPL EIF3M IPO7 PAQR5 GOLGA8B HPS1 PRG4 OTUD4 UTS2B DMGDH CCRL2 ARPP19 SLC47A1 SPRTN AP4S1 CASP8 PAXBP1 ZNF800 TMEM67
ANKRD22 ENPEP NETO1 PCLO RTKN2 EIF5AL1 PIK3C3 UPRT SRI LDHAL6A AEBP2 TMA16 SLC5A7 CCR8 SSMEM1 PAH SLC2A11 WDR11 CACNA1A GLYATL2 OLFM1 ZNF518A PPP2CB AIRIM CXCL9
FCGR2A PGRMC1 CPSF1 RLIG1 MIMS2 CDK14 CR2 MMP21 PTER GASK1B DPF3 KCNH5 COPZ1 TNFSF13B BTBD1 AKAP9 NELL1 PLPP4 FAM117B TASOR2 CFAP20 CLDN16 ENAH QTRT2 MRPL36
SLC12A1 PEX13 GSN ZNF480 HOXB7 DYRK3 CYP39A1 ZNF100 STAG1 IQCH MOSPD1 DNAAF2 MIDN ARHGAP11A UBLCP1 DDX59 TRPC1 TLR2 LARGE2 ASPH ZNF30 METTL21C MOGS LSM6 ZC3H12D
TOB2 IL1RAP ABCA10 DORIP1 BRD4 ZNF217 NPTN RELT COL21A1 DNAAF6 SLURP1 GDAP2 TLR10 RIF1 KPNA3 TTC16 PRMT2 EIF2B3 ANKRD42 UGDH KIAA1210 ELF2 LYRM2 VRK1 CTSC
IP6K2 CHM OGFOD1 UGT2A2 MAP1LC3B DMRTA1 GPD2 BRWD3 CSRP3 KDELR3 REDIC1 GNG12 MTRF1 S100A11 KLHL1 SGTB GABRA3 TSEN15 DZIP1L NPRL3 BIRC3 HBB MSS51 MEGF6 CCDC88A
PTX3 TTC9C DACH2 ETV7 PRPS2 COX20 NUFIP1 CCDC141 DNAH12 UGT2A1 TMEM41B CLCA2 APOBEC3B APOBEC3A NBPF11 TXN NBPF15 CYP4V2 LIFR MFSD8 C7orf57 CLNK IWS1 GSAP ERGIC2
IDI2 FLNB CIP2A TRIM24 SLC9C1 RBMX SKIC3 HDAC8 SHPRH LPAR4 PPP4R3A ZFYVE16 RNF34 OGT NSD2 CHN2 CP P4HA1 TGFB2 EML5 CWH43 CAPN9 TRPM1 RBMXL1 UTY
POM121L12 AQP4 ZNF197 METTL2A TCEA1 FBXO8 LRRC58 ZMYM4 ANKRD18A PRF1 NR3C2 ARL5A IL17RB CIDEB EMC7 MED29 SGCE ERAP2 CCDC89 MICAL3 DMRT2 ST8SIA1 GOLGA6L9 RIOK2 SETD3
ELMOD2 SPDYA FNIP1 EXOC6 C9 TRIM5 BCKDHB WWP2 CAMK4 NUP62CL PDCD5 CENPC TEX15 SRSF2 IAPP SCG3 IFIT1 PAK4 IFIT2 MIA2 PLSCR4 LHX8 CCDC170 OPRM1 NAA16
NUGGC TNFRSF11B PTPN13 AVL9 TNFSF11 CGNL1 PI4K2B GOLGA8A EDARADD PEX7 ERO1B RUNDC3B MUC7 HSPA8 KLHDC1 CCN1 MRAP2 GLIPR1 RBMS1 MERTK SAA2 DEFA5 STRIP2 LRRC17 TYRP1
CLCN4 TBC1D30 TAOK3 UBE3D ZNF781 CFAP69 PCNX4 RARB CCR3 ADAM18 KRTDAP ZFHX3 NCKAP1 WDFY1 HAND1 LRRC4B PPP5D1P PBX1 NDUFB1 UFM1 METTL2B LEFTY1 ARRDC4 ALDH1L2 CTNS
PRR27 LOC100130451 KRTAP19-3 INTS6 CACNB4 USP33 KCNC2 CHRD PCGF6 DCLK1 DNAJC9 CDO1 CYLC2 WDR75 SIMC1 WDR37 RBM23 ZFP1 NPFFR2 STAG3L4 CENPK ACVR1C SNAI2 RECK MPC2
GPR88 TMEM117 BEST3 ZNF257 CRISPLD2 FRMD4B B3GNT3 RAP2A GALNT3 HPDL ASCC1 FAM184B ROCK1 SPAG1 CXCL5 TAFA4 CCT8L2 CYP26B1 CA8 SPTLC2 ABHD17B SYTL5 MYCBP2 CAVIN4 ZNRF2
LACTB LPAR1 EGFR ADAM12 GTF2B GRIA2 CLASP2 MBTPS1 SENP6 RAB11FIP5 IFNA8 ENPP4 NIPBL C3orf80 TMPO CD55 PSG1 NPHP1 FGL2 ERI1 VMA22 XK ROBO1 FYB2 RPL15
SACS DCHS2 C1QL1 GIT2 P2RY14 BAGE MB21D2 ENTPD7 ZNF492 ID2 NCAM1 HECW1 CWF19L2 TOB1 INPP4A SYPL1 UBR3 KLHL4 DZIP1 SDC2 SMAD9 ZNF229 GOLGA6L10 PTGER4 RPL30
LIPT2 COXFA4 ABCD2 ZNF615 ELN RAB33B HRNR LAMB1 DOK5 CRISPLD1 NAPEPLD FREM1 MTX3 USH2A TOMM6 G3BP2 PPM1D ATP7B MTMR10 ADAM28 CAPN13 IGSF3 ATP6AP2 ORC4 ACTR8
NIP7 GLT8D2 SERPINB2 LAMP3 GBE1 ARL13B CCDC82 THUMPD1 CATSPERT NTN4 HSPA12B CCDC198 GTF2H2C XRCC4 HPGDS KLHL32 TEX36 ACSL3 ADPGK DENND2C VPS13D PANK2 COL12A1 ARB2A LIN54
TMEM37 CTSS HSPD1 IBSP DNAJC21 FRYL LPP GTF2H2 CLDN22 PSG7 SS18L1 AGO2 DDC CHL1 TAFA2 CDKN2B ATP8B4 TMEM174 HOOK3 ZNG1F CAV2 MRPL19 NANP RIPOR2 LHFPL6
LRRTM4 RMDN2 CROT FLI1 COL17A1 CLEC5A CHURC1 TNFAIP6 SAV1 COL2A1 TMC8 CCDC86 ZNG1E SAMD9 RGS13 ZNG1C CPQ CASS4 GTF2H2C_2 FRMD6 PDE3A C1orf116 NANOGNB ASB8 COBL
HSPA2 PDE10A POLK CCDC8 PSAT1 NOL9 CYP2U1 ABRAXAS1 TIMMDC1 PDLIM3 SLC52A2 BARX2 SLC11A1 IDS POLR3F TMEM202 CCNJ CCDC43 USP9Y VHL CAB39 NDFIP2 ZNG1A ARHGAP35 NAT1
RABEPK ZDHHC15 EDAR ABCC1 WASL SEC62 ZNF287 SFRP2 CLIP1 HS6ST2 TMEM168 PSG8 RNF13 SMIM15 DTWD1 KBTBD3 LYRM7 MPZL1 BEND6 SLC39A8 SCARA5 SLCO3A1 ADGRA3 ZNF678 ATP1B3
FCGR2B BNC1 IGFN1 FYB1 COX18 NKAIN4 ZNF791 SLC1A3 USP51 AKT2 CEACAM8 CCNL1 CLIC2 ATOH8 VCF1 FAM76B F8 TRIM51 TRAM1 NUCKS1 DPPA4 KCNMB2 GLT6D1 BACH1 ZNF230
GPR85 BDNF C16orf54 SEMA3C NIPSNAP3B NIPSNAP3A DHX38 ZNF750 KATNBL1 OR2L2 C1QTNF7 PCDHGA8 TTC13 GAS1 SEMA3D ACADL ARHGAP9 WRN PSG4 LPL MAPT HLA-DRA FHIP2A NBPF3 DMKN
ZNG1B SEPTIN2 LETM1 ATRNL1 TSNAX ZNF273 CANX MEOX2 SCD5 SEC23IP ORMDL2 UQCC3 MAMDC2 ANKS1B PCDH15 WASHC4 TWIST2 PIK3R2 TMEM229A PLPPR5 SWAP70 HLA-DQB1 NDUFA9 GALNT12 SMIM18
CENPQ FRG2 PSIP1 A4GNT SACM1L PERP PYGL ZNF749 TBCEL PRCC SPRYD7 EDC4 NDN PIWIL1 SLF1 RRP15 MTDH ZNF680 MRPS16 FASLG B3GALT2 PM20D2 MYOCD SUZ12 SMU1
TLL2 ATF7IP2 COIL UBA6 GAD1 USP45 LYPLAL1 C22orf23 COPG1 FNDC3A JPH1 CEP63 OGDHL GALNT4 KIF2B NCOA4 EFHC2 POC1B-GALNT4 ITGAX PABIR1

Link: http://www.targetscan.org/cgi-bin/targetscan/vert_70/targetscan.cgi?mirg=hsa-miR-4307
